# Steno's gland epithelium

Organism: Mus musculus
Source: Alliance of Genome Resources curated wild-type expression
Aspect: anatomical structure

Genes expressed here (2):
- Eda (ectodysplasin-A): (TS22, RNA in situ) PMID:27590203
- Fgfr2 (fibroblast growth factor receptor 2): (TS24, RNA in situ) PMID:27590203

Identifier: EMAPA:38120
Parent terms: is a nasal gland epithelium; part of Steno's gland
